H3K4me3_Bone Marrow Derived Mesenchymal Stem Cell Cultured Cells
Homo sapiens, Harmonizome dataset Roadmap Epigenomics Histone Modification Site Profiles

Set type: histone modification site profile
Association: gene-histone modification site profile associations by modification of histone near gene in cell or tissue
Measurement: histone DNA-binding by ChIP-seq

Genes (2164):
ACVRL1, ISOC2, FOLH1, KCND2, HPS1, FIRRM, FMOD, GNPTG, FIBCD1, KCTD11, CC2D2B, CEP104, DCHS2, COQ3, HPCAL4, FSAF1, C11orf91, ANKRD63, DNAJC17, ARHGEF39, DNM1P46, BLTP2, LINC00115, CLUHP3, ZNG1E,
KLHL22, FCSK, ATP5PF, EXOC5, H2AC8, LDAH, EPOP, GATD3, CAMTA2, C1orf53, KCMF1, CIDEA, DPP7, LDOC1, LINC00475, IDH3B, COPG1, ATP1A3, CDKL2, IGSF1, ATE1, CNKSR2, EOLA1, CYP39A1, BRINP2,
CCDC6, ALOX12, INTS10, KLHL33, FAM234B, ACTR3C, ATXN7L2, ACAD10, KCNE3, ANG, EXOC2, ATG10, CCDC134, FAM50B, DCLRE1B, DBT, KIAA1586, CPTP, ERBB2, FRAT1, HEXA-AS1, GLRA2, CEP41, IGHMBP2, HACL1,
ITPRIP, CTDSPL, LHFPL1, ANKRD19P, CYB5R2, EGF, LINC00339, LOC441242, CFAP73, ANKRD36BP2, GRIP1, H2AC20, IFI6, DHRS4, FBXO45, DBI, EXD3, BTBD8, FARSB, AP4M1, CENPH, EREG, FBXL18, INGX, GTF2E2,
HDAC9, GDPD5, H2AC14, HELLS, C3, ATP5F1C, SHISAL2A, GPR157, AQP3, KLHL23, FTCDNL1, TENT5C, AVPR1B, HSD52, BOC, CCDC43, HMOX2, LINC00240, FTSJ3, CCDC184, DYM, ABCA5, CENPN, CFAP144, GRK3,
GPR75, COL4A1, DACT3, FGF22, CTTNBP2, LOC100505718, ABHD6, SGF29, AKAP11, ABL2, CDO1, EMCN, HDAC1, ARSA, VCF2, AP1S3, INMT, DNAJC27, LOC284798, BUB1, CEP44, FMC1, DPY19L3, CFAP298, NALF1,
CDK5R2, CHDH, COA1, NAXE, FLJ36777, CEP290, LOC154872, HEY1, GRIK1, CFAP263, DDX11, LOC100507462, C1QL4, CD274, CLIP2, STUM, C11orf52, ENO4, PRORP, CIB2, C11orf65, DNAH11, LOC100506178, CRADD, EEF2KMT,
KHK, IGFBP1, ANXA4, RETREG1, AADAT, ARSK, DDX42, DTX3, SERTM2, CLIP1, ENPP4, ATM, CCT5, BHMT2, GLOD4, ACADS, LIN52, INPP5K, CYB561, ENTPD5, DNAH6, GPRASP1, ARMC1, FBXO27, CENPBD1P,
DDX23, COQ4, BRME1, ARIH2, ETFDH, EEF1D, INAVA, DCTPP1, GMPPB, CD82, FHAD1, ALG2, ACVR1C, DDX11L2, CCDC159, INTS15, CRACDL, FAM86EP, SACK1B, PLAAT1, GRAMD2A, DPYSL2, LOC100499484, HOXC13, GMEB1,
POU2AF3, ABCB7, H2BC26, CMSS1, HSF1, CD8A, GALNT11, CPT1C, KL, KRT222, ISOC1, BEX5, LOC257396, GTPBP4, CENPK, CDC14A, CSTPP1, CSRNP3, EFHC1, RBIS, BATF3, AK9, CILP2, COQ8A, GLRA3,
IRX1, HHIPL1, DTYMK, ACTR6, BAG1, CPT1B, ENOX1, LOC148709, DTX2, GCA, CYRIB, FBXL19-AS1, ABTB1, ICAM1, KIAA1958, CRIP3, BRD8, CAMK2N2, CASZ1, LCA5, CLCC1, FBXW2, CHERP, PRXL2C, BOLL,
LMNTD1, HDAC11, ABHD17B, GALNS, ATG2B, ABHD14A, FAM114A2, GALK2, LINC00471, KANK4, LAMP3, FCF1, AIRE, FAM241B, HSPE1-MOB4, CATSPERE, FAM66B, GINS2, ANKRD53, ERP44, ARFRP1, DSN1, B3GALNT2, LIG1, ACOT4,
TWNK, GPR83, BRF1, DDX60L, HCN2, BSN-DT, CFAP119, DNAJC18, AKAP10, LOC283922, AMER2, KCNIP4, CACNA1B, ATG4B, DBX2, IRF4, FGGY, C4orf46, ASB13, LETM1, EFNA1, CAMK4, BCAT2, BLM, GSTCD,
FDXACB1, ALDH1A2, ERG28, HACD2, BMS1P4, AHCTF1, ATP11A, LINC01621, KBTBD3, HMGA1P7, LOC339529, AGBL5, KAT6B, ERMARD, ABITRAM, LOC400940, HDHD2, CFL1, CLASP1, FLJ45513, CIART, CS, GRIPAP1, CD34, KCNS2,
ACTC1, CADM4, IL21R, AURKAIP1, BMP8B, ATG3, APBB2, ARG2, DYNLRB2, DISP2, ASIC1, HMGCLL1, DDX59, ARHGAP6, LOC100506895, EIF3I, HPS4, GGCT, TEDC2, FRAS1, LOC284023, KCNV1, ALKBH1, DBF4B, CMAHP,
DGCR5, DISC1, AKT1S1, FCRLA, ASB16-AS1, RTL8A, CLPTM1L, HYDIN, C22orf15, FAM162B, GGPS1, CHCHD2, GPR162, GOLT1B, FMO4, EGFEM1P, ARHGAP12, ERCC6L, FDXR, GNMT, GALNTL6, LOC100506474, LHCGR, CHAMP1, ACP1,
FRMPD1, KRABD1, BMP3, DHODH, CXCL1, KCNE4, ANKRD49, CHUK, DEPDC1B, ABCD2, H2BC11, FAM117B, DHRS12, CHM, ITGA2, LOC100268168, COMMD6, NEXMIF, HBP1, GSTZ1, DSG2, INTS7, KCNN2, HYKK, BTBD9,
ANKRD34B, FBXL6, CENATAC, DMD, CDH10, LIN7A, KRTAP4-6, LACTB, FAM27B, DNAH8, H6PD, HOMER2, IL7, LY6E-DT, FBLL1, LOC100272217, LIPT1, KRIT1, FAM167A, GSTO2, APH1B, C22orf23, ALDOC, GOLPH3L, PGGHG,
BOLA3, GLIS3, ACO2, IQSEC1, B3GALNT1, ISM2, DHRS4L2, AMZ2, CYP27C1, GJA3, GART, EGLN3, LANCL1, FANCM, DOLPP1, ABCD1, ATP5F1D, CCDC198, APTX, COX5B, ADD2, FAHD2A, CDK5R1, LOC389033, CCDC169-SOHLH2,
ACKR3, B4GALNT4, EIF2B1, CHN1, CSTF2T, LLPH, CXCL5, EFNA4, FRK, DHRS13, GPR37, METTL26, LMNTD2, CACNA2D3, GPC5, HAUS2, INTS12, GAD1, GNAZ, BTG4, CIPC, AMIGO1, PUM3, RIDA, DNPH1,
CXCL14, LOC100287015, AUNIP, CWC27, ACOT8, TSLIG3C, TIMM29, COX14, ID3, KIAA1755, CWF19L2, CCDC144BP, CRYBA2, DBF4, GTF2F1, CCNL2, CLMN, HLA-H, FMO2, GUSBP5, HMGCS1, CDPF1, PEAK3, KCNJ8, H2AC25,
LOC100130093, DLX1, ATP8B2, GSK3A, H2BC5, FCHSD1, LGALSL, SPACA9, KCNS1, CRIPT, BCKDHA, TEDC1, EME2, LOC100505715, BLVRB, CAPN5, ANKEF1, BDNF-AS, C4orf36, MEIOC, H3C7, ADCK1, GOLGA1, LCMT1, KIF17,
ELMOD2, ALDH5A1, CACNA2D2, CELSR2, FOXJ1, KCNAB2, IRF8, EEF1G, EMC1, BSDC1, CTSC, CSDC2, CACHD1, INKA2, KIF18B, FAM86C1P, TRMO, CD2BP2, KLF13, LARP1B, ECRG4, FBXW10, GDF7, KICS2, LOC100132111,
ISY1-RAB43, DRC11, CTNS, ERICH6, ARFIP2, LGR5, LOC154761, AARSD1, ENY2, KIF21B, BRMS1L, DDX49, DPH6, KDM3B, FAM111B, ADGRG6, BLVRA, L3MBTL1, ITGA7, INIP, ABCA6, QTGAL, DNAJC19, COL2A1, GPRIN1,
KLRG2, DOCK8, GNPAT, FAM53A, GPATCH11, GPR75-ASB3, CDC25A, KMO, SLF1, CNR1, ALG14, APOO, ENGASE, LOC401463, ADA, KBTBD2, CMTR2, GCSH, DERL3, ANTKMT, CCDC85B, KLF15, CFAP20DC, C9orf163, HPDL,
IDH3G, GLRB, ANKRD36B, CIBAR1, PHETA1, CYRIA, GRID1, HEXA, DNAJC10, ITGB3BP, CPNE9, LENG9, ADAMTS3, ASAH2B, LOC389705, CBX2, CMTM8, KIF9, ARFGEF3, GBX1, FFAR4, CCDC3, CCDC121, CTTN, COQ5,
ARHGDIB, CCSER1, DNAH10, KIF27, CMTR1, LOC155060, ANKRD20A5P, HSD17B7, CITED4, CXXC1P1, NDUFAF8, ADH1C, HSCB, CCT6A2P, ARID4B, LOC100288842, LGALS8-AS1, LOC100288974, FUCA1, DECR1, DESI1, CHRDL2, DHCR7, IQCB1, DPP3,
ERICH1, LDHC, DCLK1, FAM149B1, SHFL, KCTD7, CXorf58, GRTP1, CAND2, KCTD18, ASF1A, ADAM5, L2HGDH, ACOT13, CARNS1, BCRP2, NOP53, LARS1, HMGCL, CAPN2, CHMP4C, CCNE2, AIMP1, AKR7A2, CHCHD7,
C4orf51, CPA6, JOSD2, CCNE1, AMOT, GFRA3, DCTN6, LGI3, DPY19L2P2, CFAP61, ISG20, CYB5B, IDUA, LCMT2, CES1P1, IRAK1, ERC1, CHCHD5, LIPH, XTBD1, ESPL1, CREG1, CTSS, LOC285626, GFI1,
ENPP1, ASB9, DPT, LCORL, DRAM2, H2AC11, COMMD10, FGD3, GID8, HOPX, IFT22, CCDC68, KCNC4, CHIC1, CA2, GRPEL1, ERP29, HEBP1, CDADC1, BPI, LMX1A, HMGB3P1, CDK20, CALB2, GMPPA,
ZNG1C, BATF2, IMP4, GPC2, CDC42BPG, INSM2, B4GALNT3, CLVS2, BST2, CYB5A, COL27A1, EML1, ATP8A1, CHFR, HACD4, ATG16L2, EPB41L4A, SHTN1, FAM184B, HARBI1, C5orf63, GJC3, ANKRD40, BCS1L, CYFIP2,
CFAP161, HARS2, EFNA5, EBP, FEN1, CFAP70, TAMALIN, LOC100505666, KIF18A, AP3S1, GRIA2, BBLN, ATG13, GTF2H2C, CDCP2, DPCD, CCDC191, LOC392232, DCC, DAPK3, ITFG1, AK7, HAND2, LOC283194, CHRNA7,
C5orf34, ADAMTS19, CPNE8, CMPK1, ATF5, ISG15, CASK, AGTPBP1, LINC02880, C9orf43, SANBR, FRA10AC1, GSDMD, DCTN5, CCDC144CP, FBXO2, C14orf39, CENPL, FZD9, ADGRD2, ADPRM, CD320, CCDC93, USF3, FAM76A,
GSTM2, ISLR, DUSP23, ACHE, DNAH12, GNPDA2, GLT8D2, HDAC5, CHST14, H2BC21, CASP12, CLDN1, LOC100132352, DIAPH3, EFCAB10, IFIT3, ERCC1, CRYAB, FRRS1L, KDR, EFCAB12, BCAM, C17orf107, CDC42BPB, ARMC6,
IRX6, GFPT2, H4C1, AKAP7, CHST13, GNE, FBF1, CCDC57, ADSL, FGFBP2, ADAM32, ARMC3, FBXW10B, CIDEB, LKAAEAR1, ING3, ENKD1, KIAA1549, CDS1, CAMK1D, FLVCR2, CDON, COMMD4, ZNG1A, LOC283856,
GDAP2, ARHGAP1, ANKRD27, FN3K, ANKRD18DP, FAM13B, CXCL3, INTS4, KBTBD7, AOX1, KLHL32, KCNMB2, ATP2B2, RAMAC, CABYR, FBN2, IRGQ, AMN, IL12A, CHST10, DOCK3, HTR7, EFNB3, CYYR1, CPNE2,
ATP5PB, CYP3A5, B3GAT2, GRK4, LOC286189, ALG10, DSCAM, CIBAR1-DT, ENHO, C12orf56, EIF4E2, GDF10, FLI1, DHRS4L1, LAMTOR2, DCPS, IMMP2L, ETNK2, CPXM1, YJU2, JAKMIP1, EXPH5, CEP135, CCDC163, ADAMTS20,
QNG1, CAPN10, KCNK5, AMZ2P1, B4GALT6, PRDM10-DT, HSD11B2, PHAF1, HIBADH, CLSTN2, ASB8, GUSBP4, C19orf48P, FKRP, AMACR, GPR183, DYNLRB1, ANKFY1, BCL9L, CADM2, BROX, HAND2-AS1, MIR3936HG, DTX3L, DNAAF19,
AP5M1, COXFA4L3, IFT172, FLYWCH2, BCL2, CCDC175, CCDC97, KCNJ6, ADAMTSL4, BLNK, ATP1B2, HERC2P2, INO80D, CCDC22, KIF6, EFCAB7, APLN, GPR161, DNAH3, GCOM1, FARS2, ARID3B, FIG4, CELF4, DMAC2L,
GBP4, ADRA1B, CLN6, TLCD3A, GPC3, LOC100132077, DPY19L2, HYAL3, SVBP, HRH1, GBGT1, HTR7P1, AHI1, LOC220729, CAPRIN2, ADRA1D, ELOVL3, KIAA1328, ANKRD28, IP6K1, IRAK1BP1, LOC285484, CACFD1, EBPL, ATRNL1,
LOC150776, LOC339803, RIGI, ANKRD18A, DUS2, DHPS, ERBB3, LOC283299, CD40, DMXL1, ACVR1, ANGPTL1, JPH3, GPS2, FAM217B, ERI2, DHRS1, HSD17B14, GPR68, IPPK, ARL6, FOXP2, LOC100507053, ECD, CFTR,
CRACR2B, FOXO4, IKBIP, ASMTL, FAM117A, ATG4C, GLI4, ACER2, ANKRD30B, CYB561D2, ASPHD1, ANXA9, CCDC160, DPY19L2P4, ZFTA, IL10RA, FASTK, CHAF1B, ATP5MC2, FAM161A, ANKRD13D, HOXA4, DDIT4L, H2BP1, EML5,
KCNB2, FOXM1, ADGB, EEF1DP3, KNDC1, HELB, COPE, HSPA14, HLF, KIAA1614, DGKZ, C10orf71, ADORA2A-AS1, GDAP1, CAPN15, EIF3J, C19orf47, BPHL, HCRTR1, GAN, CTC1, FEM1A, PIMREG, PRXL2A, CIMIP6,
HRK, BTF3L4, DUSP18, CYP2U1, KCNA1, EMC8, DHRS3, DEUP1, C9orf72, FBH1, BBS5, ARSD, ERICH3, AS3MT, LOC344967, FAXC, GTF2H2C_2, EMG1, CCNQ, DDO, LARGE1, GARRE1, MINAR1, CASS4, RTL10,
ADPRH, HMGCR, ANKRD36, LINS1, INPP4B, EMID1, ATP2C1, DUT, LDHD, HSPA4, ACADL, HTR2A, CCDC149, ACADSB, DHRS7, LOC100128398, HSDL2, C19orf44, AP3S2, DCAF6, KCTD13, FGF13, GATB, DPY19L4, C14orf93,
KCNG1, CLPSL2, CDC26, PUDP, FAM66E, CTSH, APOM, DDX55, FRZB, IFI27L2, FOXRED1, CHKB-CPT1B, ATAD3A, IFNLR1, FAM120A2P, GGCX, ISCA2, HECW2, FKBP11, ANKRD18B, DENND6B, EFCC1, FBXO39, FBXO17, CLCN7,
HCFC1, MRNIP, IDE, LLGL2, LOC100287944, ITPR2, AQP5, DNAJC27-AS1, HAR1B, COMMD2, GTF2E1, CDH15, FLCN, CDKN3, LOC285074, ERC2, BEX4, HAP1, HTR1E, ARV1, CEBPZ, INPP5F, PAK6-AS1, FAU, GABRR1,
KRAS, B9D2, HOXB7, LGI2, NCBP3, ENTPD3-AS1, ALDH6A1, FBXO43, IFNE, FREM2, ACSL6, JMJD4, GALNT12, DDX54, LINC01546, BCAS3, LOC100652768, FYCO1, KLHL5, AIF1L, LINC00685, CD55, DGKE, GFRA2, COX4I1,
BOP1, HENMT1, ALG12, FN3KRP, CASTOR1, LIMK2, AAMDC, CRYGS, CX3CL1, CLCA2, KCNC2, BEST1, EVI2B, AASDHPPT, KCNF1, CEP57, ERG, CWC15, HES4, CHMP5, GRIA1, HELZ2, CSRP2, BCL2L10, ABR,
H2BC8, HADHA, ANAPC1, C8orf33, CMYA5, CCDC169, CAPS2, KIAA1143, KCNC3, ARHGAP26, HEATR5B, ALG6, CCNK, DAGLB, IZUMO1, ANKS1B, FAM216A, ABHD18, CRISPLD1, IL1B, EIF3G, DDN, HSD17B7P2, CCDC81, APOBEC3B,
GRK6, YJU2B, FHOD3, ARHGEF37, FHIP1A, HSPB6, ALDH1L1, CCDC15, EHD3, CLHC1, CCND1, AREL1, DNAJC12, LHX6, DCXR, CCNB2, CLEC3B, HHEX, ADH5, TENT5D, GPKOW, INPPL1, ANKRD31, ADAMTS12, PCOTH,
DCAF13, CCDC136, CORO2B, FBXW9, LOC100379224, H4C13, JMJD1C, ATP13A2, CCSAP, ARPIN-AP3S2, MCRIP1, FBXL13, CFAP418, ARHGEF18, FGF14-IT1, CYBA, C17orf100, DDX51, LINC00303, AFTPH, KRTCAP2, ELOF1, ISM1, INSYN2A, CSNK2A2,
CD70, LRMDA, ECI1, BRPF1, COL23A1, GINM1, DNAH7, GHDC, GAS2, HTR6, CLDN23, GABPB1-IT1, GOT1, AP3B2, ARPIN, CEP83, FCHO1, ABHD14A-ACY1, DET1, E2F8, AFMID, INPP5J, KANK1, KCTD8, GLUD2,
MACF1, DEAF1, GLT8D1, LOC100288069, ELP2, DHDH, SLIRP-OT1, CPE, KIF15, BBOF1, ARAP1, DMC1, GPR63, PAX6-AS1, IRS2, CLMB, MIDEAS, CSTF2, COA4, ALKBH4, AKR7A3, ANKRD44, FANCA, CCDC124, DKFZP586I1420,
C14orf119, BOD1L1, INSR, FMO5, AREG, GTF2H3, ADAM11, DTD2, DUSP4, DPH5, HNRNPA2B1, IDH3A, LOC100507600, COX7A2, IGF2BP3, F5, HSPE1, FBXL21P, ENOSF1, CAMTA1, VMA22, GPATCH4, CRELD2, DDX60, KATNB1,
IL12RB1, LOC100506469, HELQ, CATSPERT, KCNK3, APOOL, LMBR1, LOC100129316, EBF4, ACCS, FBXO47, ACSF2, CSPG4, CLU, FANK1, GPR150, FAM222A, LOC100505622, CFAP206, CREB3L4, DDX50, DIRAS3, APOD, CNPY4, ARID4A,
CDC37, C12orf60, GADD45G, CEP131, GPRC5B, HMSD, ADIPOR2, CHKB, ERCC6L2-AS1, GLMN, GASK1A, MIMS1, KLHL27, BBIP1, LIMA1, GRIA4, ABCG2, ADCY1, SPMIP4, GEMIN6, AGFG2, HDAC3, GATA3, COQ9, BRIX1,
CTNNBIP1, CLEC2B, ACOT12, H2BC6, CA5B, HES6, CTU1, C2CD4B, FOXRED2, LINC00092, HS2ST1, ARL17A, ADRA2A, GNS, ARC, ZNF473CR, CCNA1, CA8, LINC02716, CEP72, CCDC178, CUEDC1, ATXN7L1, IGSF3, BMPR1B,
CCDC167, ELMOD3, EXOSC3, CA13, TOP6BL, GK5, KCTD19, DUSP6, ELAPOR2, APBB3, CCT7, HYI, BRAP, DHX35, CDK18, CAMK1G, ERLIN1, HUNK, LOC152225, ATP6V0D1, CNTNAP3B, EAF1, JPX, FLJ30679, BORA,
C20orf141, GPR137C, AGMAT, C1orf174, INTS11, AUP1, ABRAXAS1, BMP8A, HOATZ, ESR2, TIMCC, ACAP3, LINC00612, BMP2K, H2BC10, GAA, ATF1, ADAM15, LOC100506023, ANKRD45, EPM2A, LINC00467, CIMIP2C, DHFR, RPP38-DT,
FAM167B, ERMAP, SPOUT1, GSTT1, IFT27, CPEB1, FAM81A, HDAC4, COCH, FASN, NICOL1, LIPT2, ART5, IRF2, ENPP5, ATR, FECH, WASHC5, AHCY, EDEM2, INMT-MINDY4, ELFN2, PSMA3-AS1, FKBP15, FAM181B,
F11R, FHIP1B, HILPDA, DTWD2, CBX7, CGN, EMSY, HELZ, ZNF875, ACY3, HMG20B, EFS, C3AR1, DRC2, FAM78B, BSCL2, CENPP, GTF3C2, CHAD, CHRAC1, LOC100507564, HAX1, COL22A1, HNRNPA1L2, BOLA3-DT,
FAM131C, CYTH1, CISH, CORO2A, CELF6, BMS1, LOC100129361, FAF2, KDSR, ASB3, COL25A1, KLHDC4, CNIH2, CYCS, FAM229B, KCTD14, GUCD1, CENPU, LNPEP, ELAVL1, KCNT2, LOC339874, ARMH4, PEX39, COL8A2,
ERICH6B, DRG1, CCNJL, INAFM1, DHH, KRABD4, ANXA2R, ENTREP2, GABBR2, GTF2F2, GPBP1L1, BMAL2, APEX1, ABCA3, CKMT2, EPHX2, INHBB, ADAM23, ITPR1, HRH2, EFHC2, HRAS, CIAO1, AURKA, KDM6B,
CST6, ACTR5, GRIN3A, EIF5B, CTNND2, ECT2L, DEPDC5, C9orf78, CD99L2, INVS, IGSF9B, FBXO16, CNIH3, ANKRD10, EEF1B2, BCCIP, EFCAB6, ELP1, HOOK3, GTF2IRD2, FAM90A1, C8orf82, LOC100287846, CCDC138, BRD3OS,
CCDC9, CMC1, GPAT3, CYP4V2, CGRRF1, CBX8, COBLL1, AXDND1, DOK7, ADGRV1, LAMA2, LNP1, FGF12, EPHB6, CFAP44, LOC100289495, GGACT, CDK11A, CUTA, INTS13, BAG5, BCO1, KLHL8, FAM131B, FAM47E-STBD1,
GPR107, FNBP1L, CEP78, ARL6IP6, ANKIB1, BCO2, EHHADH, C18orf54, ERCC8, ANKRD26, CMPK2, KCNK1, DELE1, ARHGAP11A, FAM156A, EGOT, AP1AR, BCL7A, KLHL18, DHX57, CFAP58, ASH1L, HIVEP2, DCAKD, LNPK,
ISY1, FKBP10, ITPKA, GRWD1, FAN1, CDC40, CRACR2A, DDX31, B3GNT4, KCNK10, FAM151B, FIGNL1, CNTNAP3, LINC02875, CORO1A, FAM86DP, CAB39L, ATG9A, ARMC10, GUCY1A2, GSTM5, DSCC1, KBTBD4, CHAC2, ARL14,
CTSF, IFI44L, DONSON, EPO, INO80, GPR27, CYP7B1, CTXN2, CD24, LINC00482, IL3RA, FUBP3, IGSF9, GAREM1, AGPAT5, FERRY3, CEBPA, GOLT1A, GPS1, LDLRAD4, C6orf118, CLIC6, LINC01550, CAT, FAHD2B,
ABCB4, EIF2B4, GADL1, ACAT2, ETS1, CCDC171, C1QTNF2, AQP11, BIK, ITGA9, DNAJC28, CFAP43, DUSP19, HDAC6, IMPDH1, ABLIM2, COL18A1, CFAP299, ANKZF1, EGFLAM, FAM162A, SLC49A4, JADE2, C3orf80, ATP8B3,
DLL3, CLSTN3, BABAM2, AHI1-DT, SMIM29, EZH2, VIRMA, FLACC1, LINC00652, C2orf72, HPS5, HSPD1, EIF3K, ERMP1, CREG2, AIFM3, ABCG4, CWC25, IKZF5, LINC02817, LOC375196, CRPPA, DNM3, BSN, KY,
RETREG2, BTC, LINC00473, LINC00102, KIAA0825, CDK5RAP1, CCDC170, ACBD6, GNAO1, DHCR24, AIDA, COX11, FABP3, HIRA, ANKS3, C9orf85, GPR137B, CHTF18, CCDC62, AKR1E2, AP4S1, ADAMTS16, CYP24A1, FAM168B, IL17D,
CCDC13, ETV4, ATP5ME, ICA1L, DHX38, PGCKA1, CSTA, BRF2, ERO1B, LOC283683, GALNT4, KLF14, ARL2, DGAT2, C16orf46, HCAR1, IGFBPL1, HPGD, KIRREL2, IL17RB, CZIB, JAK3, GPR3, CACNA1A, ARMH1,
ATOSA, EXOSC7, ODR4, FAH, DZANK1, KPTN, FAM225B, ADRB1, COPG2, KIF24, DAW1, GMEB2, EXOC3, EGR4, LIG3, SLEAR, ATP9A, GABRA2, CLYBL, GJB3, LHPP, DOCK6, AMDHD1, MRPL58, GNAS,
EDF1, CDHR1, CPAP, FASTKD3, DHX30, DCAF17, CDCA7, DPM1, CUTC, LINC02872, ADAMTSL5, KIF20A, CR1L, HMCES, GTSE1-DT, BEX2, CES1, ARHGAP33, G0S2, CYFIP1, AKAP5, HGS, RNF32-DT, ACSL1, EMBP1,
ANO3, ELOVL7, CNTN1, ANO5, HIP1, ADISSP, TMEM121B, GOLGA2, ACP3, ARNT2, KIAA0319, ILF3, DEMA1, MAP3K21, MAPDA, HIGD2A, CCDC69, DNAJB9, DAB1, FREM3, GLB1, LAMTOR4, EPHA4, AGO2, CARD8-AS1,
ASTN2, ADAMTS17, L3MBTL4, C1orf74, CHRNB4, COL19A1, KCNJ2, ENSA, H4C15, ERVMER34-1, FAM171A2, EXOSC4, CABCOCO1, HEATR1, ETNPPL, CEP152, TMEM267, CNOT6L, CCDC39, GTPBP10, GBP1P1, HACD1, CIAPIN1, ALG8, DNAH9,
GCNT2, DGKG, FBXO4, FAAH, APC2, EIF2S3, TMEM272, LIN9, LOC100130950, LOC148413, IMPA2, HTRA3, CDC42SE2, AIG1, ASPA, EXOSC8, DIRAS2, KLHDC9, CBY1, ANKRD29, CLGN, MRM2, CCNF, CD9, JMJD7,
GTSE1, LOC391322, CRYL1, DERL2, LIMS2, ALG10B, ISG20L2, AFG1L, FRMD3, FPGT, CYB5D1, KREMEN1, LETMD1, KRTAP27-1, ALG11, GFOD2, DOCK9, TEPSIN, ABCG1, CARD16, CCDC83, COQ2, FAM201A, AIFM1, CFAP410,
CRAT, GMDS, LOC389765, ABHD14B, ERICH5, KIAA0513, C2orf42, BICRAL, ARHGAP44, AIP, ARL16, FGFR4, FAM3A, INO80E, CFAP221, AFG3L1P, GBP6, EAF2, HFM1, AGBL4, GPR25, DNAAF8, CD74, DPH2, ERCC3,
AK8, KDM7A, CTDP1, PRXL2B, HIRIP3, ATF6, CHMP1A, SHISAL2B, LCTL, HERC6, ING4, FAM86C2P, BUD31, HAUS5, JMJD7-PLA2G4B, FUZ, EPHX4, FAM161B, IKBKG, DNASE1L1, C5orf52, ARRDC2, KRABD3, GK, DOLK,
EDEM3, DNER, H2BC14, GRHL3, ARAP2, ICOSLG, HTR1D, COA6, HS1BP3, ARHGEF10, CPNE4, CCDC180, DPY30, LAMC3, BRCA1, HDAC8, KCND1, HERC3, HERC5, LOC100134868, HOXB13, DARS2, FANCI, HPSE, ABHD11,
FANCF, ELAVL2, CYP2J2, IGDCC3, CEP55, KDM4D, KIAA0930, CDC42SE1, LIPA, DENND11, KNOP1, BEND5, HSPA12A, C3orf62, ASXL3, C2orf68, PLAAT5, EFHD1, GOT1L1, ANXA3, EIF5A2, B9D1, KLB, LOC100131347, AHSA1,
CCDC150, CFAP46, ATP8A2, FLT1, CDC42EP5, CCDC110, GIMAP2, KCNS3, CC2D1A, FAM135A, FAM86HP, COL21A1, DGCR6, ECT2, LOC100507501, DLL1, ACAD8, ASB7, BCL2L12, FPGT-TNNI3K, ARL15, KAT2A, CCDC137, BMF, BANF1,
GPX3, FGL2, EDC3, ADI1, ATP6AP1, ARHGAP22, CNTN5, FRS3, DNAAF4-CCPG1, GSS, EPB41L5, ENTPD3, DIS3, ANK2, GPRIN3, GPN3, ALKBH6, PATJ, COPS2, CADPS2, BBS12, LOC202181, DFFB, BFSP1, FAM86FP,
FAIM2, DOCK7, ABAT, EMC7, CASC3, DAPK2, HARS1, CDT1, GPALPP1, CDH18, ATAD1, HINT2, IMPA1, LMF2, ERAP1, DUSP26, ARL2-SNX15, COG1, GYG2, LIMD2, CARF, DIDO1, FAM220A, CCDC181, ASPHD2,
CCDC24, EDA, GNG7, GALE, CFAP65, LHX2, LOC100133091, CTNNA3, GNPDA1, LENG1, ACSM3, FGFR1OP2, CACNB2, ACACA
